# peptide hormone processing (GO:0016486)

Organism: Drosophila melanogaster
Source: FlyEnrichr library GO Biological Process GeneRIF Predicted zscore
Set type: genes predicted for the term from their co-expression with genes already linked to it

Genes (98):
2mit, 5-HT1A, 5-HT2B, Ace, Alk, alphaSnap, Aplip1, Appl, bchs, beat-Ia, brp, Cadps, CaMKII, CASK, Cds, cmpy, comt, Cow, cpo, cpx, CRMP, dally, Dap160, Drep3, Dscam2,
Eaat1, elav, ey, Fer2, fred, futsch, fwe, Galphao, Gfrl, Ggamma1, Hr3, Hs3st-A, Hs3st-B, jeb, lap, Lar, Lis-1, Lrp4, mGluR, miple1, Nep3, Nlg2, Nlg3, Nrx-1, nSyb,
nwk, Oamb, Octalpha2R, pan, Pde6, Pdfr, Pdp1, pHCl-1, PIP4K, Pka-C1, Plc21C, ps, Pur-alpha, Rab3, RabX4, Rbfox1, Rbp, rdgB, rg, Rh7, robo3, Schip1, Sdc, Sema1a, Sema2b,
Shal, shep, shi, side, Sik2, slgA, Snap25, sNPF, Syn, Syt1, Syt4, Tace, tau, Ten-a, ths, TkR86C, Tob, tow, toy, unc-104, unc-13, wit, Zyx
